Organism: Xenopus laevis
Source: Gene Ontology annotations
Aspect: molecular function
Evidence codes: IEA electronic annotation

Genes annotated directly: enables, IEA (6):
ptger2.L, ptger2.S, ptger3.L, ptger3.S, ptger4.L, ptger4.S

GO term: prostaglandin E receptor activity
Combining with prostaglandin E (PGE(2)) to initiate a change in cell activity.
Identifier: GO:0004957
Synonyms: PGE(2) receptor activity
Parent terms: is a prostaglandin receptor activity
